GTEx eQTL 2025
Organism: Homo sapiens
Source: Harmonizome
Significance values for all gene-SNP pairs testing likelihood that SNP affects gene expression

ATP10A (chr15_25909089_T_A_b38; SNP on Chromosome 15 (Genotype Tissue Expression, rs4511497))
LRRC61, RARRES2 (chr7_150333102_C_A_b38; SNP on Chromosome 7 (Genotype Tissue Expression, rs73170185))
ECEL1, PRSS56 (chr2_232456175_G_A_b38; SNP on Chromosome 2 (Genotype Tissue Expression, rs3762519))
ZNF266 (chr19_9422137_A_C_b38; SNP on Chromosome 19 (Genotype Tissue Expression, rs9783952))
SLC5A11 (chr16_24755982_G_T_b38; SNP on Chromosome 16 (Genotype Tissue Expression, rs11862923))
RTN1, CCDC175 (chr14_59678015_C_A_b38; SNP on Chromosome 14 (Genotype Tissue Expression, rs1952039))
GLDC (chr9_6642740_A_T_b38; SNP on Chromosome 9 (Genotype Tissue Expression, rs2773508))
SERINC5 (chr5_80140363_A_G_b38; SNP on Chromosome 5 (Genotype Tissue Expression, rs55777108))
LDAF1 (chr16_21165184_G_A_b38; SNP on Chromosome 16 (Genotype Tissue Expression, rs2280765))
PRPF4 (chr9_113282808_A_G_b38; SNP on Chromosome 9 (Genotype Tissue Expression, rs17763934))
ADCY9 (chr16_4069243_T_A_b38; SNP on Chromosome 16 (Genotype Tissue Expression, rs6500573))
CASS4 (chr20_56412160_G_C_b38; SNP on Chromosome 20 (Genotype Tissue Expression, rs17462136))
GRIK4 (chr11_120908811_C_T_b38; SNP on Chromosome 11 (Genotype Tissue Expression, rs949055))
PADI6 (chr1_17393501_G_A_b38; SNP on Chromosome 1 (Genotype Tissue Expression, rs6678127))
VN1R1 (chr19_57454712_C_A_b38; SNP on Chromosome 19 (Genotype Tissue Expression, rs8101158))
MYOZ1 (chr10_73650119_C_T_b38; SNP on Chromosome 10 (Genotype Tissue Expression, rs2177843))
ITGA1 (chr5_52922503_A_G_b38; SNP on Chromosome 5 (Genotype Tissue Expression, rs2406370))
PRMT7 (chr16_68373004_G_T_b38; SNP on Chromosome 16 (Genotype Tissue Expression, rs2166768))
C13orf42 (chr13_51176489_A_G_b38; SNP on Chromosome 13 (Genotype Tissue Expression, rs12863194))
SLC27A6 (chr5_128920894_A_T_b38; SNP on Chromosome 5 (Genotype Tissue Expression, rs2577479))
TMTC4 (chr13_100674144_C_T_b38; SNP on Chromosome 13 (Genotype Tissue Expression, rs2786939))
MCTS1 (chrX_120617080_G_A_b38; SNP on Chromosome X (Genotype Tissue Expression, rs5910937))
LRRC37A3 (chr17_45717872_G_A_b38; SNP on Chromosome 17 (Genotype Tissue Expression, rs76007856))
LILRB1 (chr19_54293995_T_C_b38; SNP on Chromosome 19 (Genotype Tissue Expression, rs103294))
CFHR1 (chr1_196875463_A_G_b38; SNP on Chromosome 1 (Genotype Tissue Expression, rs6428370))
ZNF708 (chr19_21329389_C_G_b38; SNP on Chromosome 19 (Genotype Tissue Expression, rs62107534))
GTF3C1, IL21R (chr16_27460543_T_C_b38; SNP on Chromosome 16 (Genotype Tissue Expression, rs12922976))
SLC41A3 (chr3_126050532_T_C_b38; SNP on Chromosome 3 (Genotype Tissue Expression, rs34633518))
FCGR2B (chr1_161650642_C_T_b38; SNP on Chromosome 1 (Genotype Tissue Expression, rs377720202))
DEF8 (chr16_89942488_G_A_b38; SNP on Chromosome 16 (Genotype Tissue Expression, rs74251586))
